Reading Disabilities
Homo sapiens, Enrichr library DisGeNET

Set type: genes associated with a disease
Resource: https://www.disgenet.org

Genes (14):
- ACOT13 (acyl-CoA thioesterase 13)
- DCDC2 (doublecortin domain containing 2)
- DNAAF4 (dynein axonemal assembly factor 4)
- DRD1 (dopamine receptor D1)
- FOXP2 (forkhead box P2)
- KIAA0319 (KIAA0319)
- MOG (myelin oligodendrocyte glycoprotein)
- PRTG (protogenin)
- ROBO1 (roundabout guidance receptor 1)
- SHC2 (SHC adaptor protein 2)
- STATH (statherin)
- TDP2 (tyrosyl-DNA phosphodiesterase 2)
- TRC-GCA24-1 (tRNA-Cys (GCA) 24-1)
- ZNF385D (zinc finger protein 385D)
